POU6F2 (POU class 6 homeobox 2)
Homo sapiens, ChEA3 tissue library, fibroblast

Content: genes co-expressed with the factor in samples of this tissue

Co-expressed genes (300):
LRRTM4, WDR72, SLCO1A2, REXO1L1P, EYS, SPATA31E2P, RP11-167P22.5, MOS, IYD, RBMXL3, PRLHR, RP11-153M7.3, KLF2P4, ATP10B, RP11-111A24.2, PGM5P2, C4BPB, RP11-261B23.2, C3P1, KCNA6, RP11-536C10.3, ZNF471, COL28A1, RP11-321E2.2, KCNJ1,
OR10D5P, RDH16, CT476828.20, OR10J9P, AC068042.1, UNC80, HTN1, OR4A14P, CST13P, GADL1, UGT2A1, PCDHA4, DNAI2, RCBTB2P1, SCART1, SSX6P, USP17L11, DRD3, AKR1B15, NWD2, USP49, ADAM7, NLGN3, FAM90A15, RP1-274L7.4,
OR5K3, TRIM51HP, HTRA4, AC004899.3, STK33, MGAT4D, TPTE2P2, RP11-375N15.1, L2HGDH, CH17-128G5.1, SACK1F, MROH5, RP11-49K24.9, AC005758.1, ZC3H11D, RBM22P1, SPATA31A1, RP11-216M21.9, SIGLECL1, RP11-424I3.1, CH507-254M2.4, TTC7B, RP11-536C10.10, C18orf63, RPL17P45,
NXF4, CETN1, CR1, NTF6G, IFNL4, USP17L7, TBC1D3P1, LINC02898, FAM90A17, STARD8, ANKLE1, USP17L22, MYLK3, NLRP12, BNIP5, BPIFB2, KRTAP10-3, FGFR3P5, PRAMEF25, TPH2, TRIM51BP, TIFAB, SPATA31E3P, ADGRG2, TEX47,
WNT3, ZNF670-ZNF695, NOBOX, MARVELD2, OR4B1, OR10Z1, ELOBP3, RP11-618M23.1, KRTAP11-1, CPNE6, TEKT1, OC90, TIAL1, IL9RP2, FAM8A2P, RPGRIP1, RP13-213K19.1, OR5J2, IGLV3-32, RP11-228O6.2, CDH8, RP5-937E21.1, SRIP1, NTRK3, CTD-3051L14.14,
KRT128P, LDHAL6CP, ERVW-1, HCG22, NBPF4, MYORG, RAD54L2, NTF6A, RP11-10O17.1, OR13Z3P, SERPINA7, MRGPRG, SOCS2P2, REXO1L5P, USP17L6P, MROH4P, CCDC125, SERPINA10, STRC, RP11-497J7.4, ZNF877P, OR9K2, CCER1, OR4A16, RP11-307A17.2,
TRBV7-5, OR51T1, RP11-310K10.1, CFAP69, GOLGA8DP, KRTAP9-4, TCP10L2, AC009299.4, ZNF100, CHST5, GLIPR1L2, NLRP6, ANKRD36BP2, TBC1D28, DCDC2C, TAAR1, SLC25A1P4, NATP, MS4A1, HMGB3P18, OR3A3, CRYGB, AL023806.1, PTF1A, SRMP1,
CACNG2, ATP1B2, CDKAL1, VN1R32P, RP11-122C5.2, ERCC4, GRIN2B, VCX3A, SLC17A6, GNRHR2, XKR9, AF121897.4, ACSM2A, RP11-115P21.1, PAK3, B4GALNT2, LRRC53, AC090505.5, CDC27P1, FAM221A, NEUROD1, WASF1P1, RASEF, PRPS1P1, REDIC1,
OR4N3P, CD1E, DGKB, UGT2B10, FAM149B1P1, RP11-96A1.4, AC008072.1, EPPIN, KCNB1, RP1-172B20.6, CFAP107, FAM153B, CTSLP2, PCDHA10, PRRG4, OR2L2, PDE6A, MCF2L2, AVPR1B, MS4A4E, SFTPB, TIMD4, HERC2P8, GGT6, CTD-2525I3.8,
SLFN12L, CT476828.21, CT476828.5, SRCIN1, SYT14, RP1-76C18.1, GYG2P1, PDYN, LOXHD1, FAM47E, AHDC1, RP5-1000K24.2, RP11-379K17.2, CYP2AC1P, ZBED1P1, RP11-308D16.2, DAO, CAPS2, FMO5, GUSBP8, KRT8P25, RNF125, CES3, AC073055.2, RP11-206P5.1,
H2BC26, OR5B2, ZNF681, RP11-361A21.3, ACOT11, DNAH7, KRTAP21-1, HERC2P5, OSBPL9P4, CR392000.1, FOXD4L5, CTCFL, TRPC5OS, FEM1AP3, ARHGAP15, ABCA13, CD47, AC009541.1, ANKS1B, FAM228B, IGFL4, GAB4, NOS1, FAM153A, GULOP,
CTNNA3, PAX5, TCAF2, ASRGL1, KLRD1, KNOP1P1, OR1E2, RNASEH2B, RP11-169L17.3, KIR3DX1, CH17-38B12.4, PARP15, SPATA6L, CCDC169, MYO9A, TTC34, SH2D3A, ZNF506, CBLL2, GSG1, OCLN, SLC14A2, ZNF280A, RAD51C, PHF2P2
